GO term: negative regulation of triglyceride catabolic process
Species: Gallus gallus
Database: Gene Ontology annotations
Description: Any process that decreases the frequency, rate, or extent of the chemical reactions and pathways resulting in the breakdown of triglyceride.
Identifier: GO:0010897
Synonyms: negative regulation of triacylglycerol catabolic process
Parent terms: is a regulation of triglyceride catabolic process; is a negative regulation of lipid catabolic process; is a negative regulation of triglyceride metabolic process
Regulates: negatively regulates triglyceride catabolic process
Aspect: biological process
Evidence codes: IBA biological aspect of ancestor; IEA electronic annotation

Genes annotated directly (4):
- APOC3 (apolipoprotein C3): involved in, IBA
- PAK4 (p21 (RAC1) activated kinase 4): involved in, IEA
- PLIN1 (perilipin 1): involved in, IEA
- SORL1 (sortilin related receptor 1): involved in, IEA
